decreased body size
Mus musculus (genes given as human orthologs), Harmonizome dataset MPO Gene-Phenotype Associations

smaller than average body weight, height and/or length of an organism compared to controls (Mammalian Phenotype Ontology, MP_0001265)

Link: http://www.informatics.jax.org/searches/Phat.cgi?id=MP:0001265
Set type: phenotype
Association: gene-phenotype associations from phenotyping studies of knockout mice
Measurement: association by various assays depending on phenotype

Genes (1713):
AAAS ABCA1 ABCA2 ABCB11 ABCC10 ABCC4 ABCC9 ABCG5 ABHD5 ABL1 ABL2 ACACB ACAN ACAP3 ACE ACHE ACOT13 ACOX1 ACP1 ACP2 ACSL3 ACSL4 ACTA1 ACTB ACTC1
ACTG1 ACTN4 ADA ADAM17 ADAM22 ADAMTS1 ADCY3 ADCY8 ADCYAP1 ADCYAP1R1 ADD1 ADGRF5 ADGRG6 ADH1C ADH5 ADH7 ADIPOQ ADK ADRA2B ADRB2 AEBP1 AFF1 AFF2 AFG3L2 AFM
AGER AGPAT2 AGR2 AGRN AGRP AGT AGTPBP1 AGTR1 AHCYL1 AHI1 AHNAK AHR AIFM1 AIRE AIRN AKAP6 AKAP9 AKR1B1 AKT1 AKT2 ALDH1A2 ALDH5A1 ALOXE3 ALPL ANGPTL2
ANK1 ANK2 ANKH ANKRD11 ANKS1B ANO1 ANP32B ANXA1 ANXA2 AP1G1 AP3D1 AP3S2 APBA1 APBA2 APC APLN APLNR APLP1 APOBEC2 APOE APP APRT AQP1 AQP11 AQP2
AQP5 AQP7 AR ARAF ARCN1 ARHGAP1 ARHGAP35 ARHGAP5 ARID3A ARID4A ARID5B ARIH2 ARL3 ARL6IP5 ARPC2 ARPC3 ARRDC3 ARSB ASL ASNS ASPA ASPM ASS1 ASXL1 ASXL2
ATAD1 ATAD2B ATCAY ATE1 ATF2 ATF4 ATF5 ATG7 ATM ATN1 ATOX1 ATP1A3 ATP2A2 ATP2B2 ATP5F1A ATP6V0A4 ATP7A ATP7B ATP8A2 ATR ATRX ATXN1 ATXN1L ATXN2 ATXN7
AVPR2 AXIN1 B3GALT2 B4GALT1 BACE1 BAG3 BAMBI BARHL2 BARX2 BASP1 BAX BAZ1B BBS2 BBS4 BBX BCAT2 BCKDK BCL2 BCL6 BCLAF1 BCR BCS1L BDNF BGN BHLHA15
BHLHE22 BHMT BICC1 BLMH BMAL1 BMP2 BMP4 BMP5 BMP6 BMP7 BMPER BNIP3L BPNT2 BRAF BRCA1 BRCA2 BRPF1 BSCL2 BSG BSND BSX BTD BTK BTRC BUB1B
C1GALT1 C3 CA5A CA8 CACNA1A CACNA1D CACNA1H CACNA2D2 CACNB4 CACNG2 CADM1 CADPS2 CAMK4 CANX CAPN3 CAPN5 CAPN7 CASK CASP3 CASP9 CASQ1 CASR CAV1 CAVIN3 CBFA2T2
CBL CBS CBX5 CBX6 CBY1 CC2D1A CCDC88A CCKBR CCL13 CCNB2 CCND1 CCR10 CCR2 CD151 CD200 CD36 CD74 CDK2 CDK4 CDK5RAP2 CDK6 CDKAL1 CDKN1A CDKN1C CDKN2C
CDO1 CDON CDX2 CEBPA CELF1 CELF4 CELSR1 CENPB CEP290 CERK CERS1 CERS3 CFL2 CFTR CGA CHD1 CHD2 CHD7 CHN1 CHRD CHRM2 CHRM3 CHRM4 CHRNA3 CHRNE
CHST11 CHST14 CHTF18 CHUK CIC CIDEB CISD2 CIT CKAP5 CKS1B CLCF1 CLCN1 CLCN3 CLCN7 CLDN1 CLDN7 CLEC16A CLIC4 CLIP2 CLK1 CLPP CLPS CLSTN3 CLTRN CMKLR2
CNGB1 CNIH1 CNOT3 CNP CNPY3 CNR1 CNTN1 CNTNAP1 CNTNAP2 COL10A1 COL11A2 COL12A1 COL19A1 COL1A1 COL1A2 COL2A1 COL3A1 COL4A1 COL4A3 COL4A4 COL4A5 COL5A2 COL5A3 COL6A3 COL7A1
COLQ COMMD3-BMI1 COMP COP1 COPS5 COQ9 COX6A1 CPAP CPLX1 CPT1C CRBN CREB3L1 CREBBP CRH CRKL CSF1 CSF1R CSF2 CSGALNACT1 CSHL1 CSNK1D CSNK2A1 CSRP3 CST6 CTBP1
CTC1 CTNNA2 CTNNB1 CTSA CTSC CTSD CTSF CTSK CTSV CTTN CUL4B CUL7 CUL9 CUX1 CXCL14 CXCR2 CXCR4 CYBB CYCS CYLD CYP11B1 CYP20A1 CYP24A1 CYP27B1 CYS1
DAAM2 DAB1 DACT3 DAGLA DAZAP1 DBH DBI DBN1 DBNL DCR DCX DDB2 DDC DDR2 DDX17 DDX52 DEDD DEGS1 DERL2 DGAT1 DGAT2 DHCR24 DIO2 DKK2 DLG1
DLG2 DLG4 DLK1 DLL1 DLL3 DLX1 DLX5 DMBX1 DMD DNAAF2 DNAJA1 DNAJC19 DNAJC3 DNAJC5 DNAJC6 DNASE1L2 DNM3OS DNMT3A DNMT3B DOCK7 DOK1 DPCD DPP4 DRD1 DRD2
DSC1 DSE DSG3 DSG4 DST DUOX2 DUSP1 DUSP6 DYM DYRK1A E2F1 E2F3 E2F4 EBF1 EBF2 EBP EDA EDARADD EDN2 EDNRB EED EEF1A2 EFEMP1 EGFR EGLN1
EGR1 EGR2 EHD1 EIF2AK3 EIF3M EIF4EBP1 EIF4H EIF6 ELF3 ELK4 ELMOD1 ELOVL4 EN1 ENAH ENG ENPP1 ENTPD5 EP300 EPC1 EPCAM EPG5 EPS8L1 ERBB3 ERCC1 ERCC2
ERCC4 ERCC6 EREG ERI1 ERP44 ERVFRD-1 ESAM ESR1 ESRRA ESX1 ESYT3 ETS1 ETV1 ETV5 EVC EVX2 EWSR1 EYA3 EYA4 EZR F3 FADS2 FAH FAM20C FANCA
FANCD2 FBLN1 FBN2 FBXL20 FBXO11 FBXW8 FCGR2B FEZ1 FFAR2 FFAR3 FGF10 FGF14 FGF23 FGF8 FGFR1 FGFR2 FGFR3 FGFR4 FGFRL1 FHL1 FIG4 FIGN FKBP4 FKBP8 FKRP
FLG FLNB FLT3 FLVCR1 FOS FOSB FOSL2 FOXA1 FOXA2 FOXB1 FOXF2 FOXJ1 FOXK1 FOXL1 FOXL2 FOXN1 FOXP2 FOXP3 FSHR FTO FUOM FUS FXYD4 FZD2 FZD4
FZD9 G0S2 G6PC3 GABBR1 GABBR2 GABRA1 GABRB3 GAD2 GAL GALC GAMT GAN GAP43 GARS1 GATA2 GATA3 GATM GBA1 GBP3 GCK GDF15 GDF5 GDF6 GFAP GFI1
GFRA2 GFUS GGA1 GGA3 GGT1 GHR GHRH GHRHR GHSR GIGYF2 GIMAP1-GIMAP5 GIPC1 GIT1 GJA1 GJB1 GLB1 GLCE GLG1 GLI2 GLIS3 GLP1R GLRA1 GLRB GNA11 GNAI2
GNAL GNAO1 GNAS GNAZ GNB5 GNE GNG3 GNPAT GNPTAB GNRH1 GOLM1 GPAM GPD2 GPER1 GPI GPR132 GPR22 GPR50 GPR85 GPSM1 GPX1 GRB10 GRB14 GRB2 GRHL1
GRIA1 GRIA2 GRIA3 GRIA4 GRID1 GRID2 GRIK1 GRIK2 GRIN1 GRIN2B GRIN2D GRIN3B GRIP1 GRM1 GRM5 GSTZ1 GSX1 GTF2I GTF2IRD1 GUCY1B1 GUSB H19 H2AX H3-3A H6PD
HADH HADHB HAGLR HAMP HAND1 HAP1 HAPLN1 HAX1 HBEGF HCN2 HCN4 HDAC2 HDAC4 HELLS HELT HERC1 HERC2 HERC3 HES1 HES7 HEXA HEXB HEY2 HFE HHAT
HIF1AN HINT1 HIP1 HIPK2 HK1 HK2 HLA-DMA HMGA1 HMGA2 HMGB1 HMOX1 HMX1 HMX3 HNF1A HNRNPD HOXA13 HOXA9 HOXB1 HOXB2 HOXB4 HOXC13 HOXC8 HOXD13 HP1BP3 HPN
HPRT1 HR HRC HRH1 HS6ST1 HSD17B4 HSF1 HSPA5 HSPG2 HTR2B HTR2C HTR3A HTR6 HTRA2 HTT HYDIN IBSP ICMT ID1 ID2 ID4 IDS IFRD1 IFT20 IFT38
IGF1 IGF1R IGF2 IGF2BP1 IGFALS IGFBP4 IGHMBP2 IHH IKBKE IKBKG IKZF1 IKZF2 IL10 IL15 IL1R1 IL1RN IL2 IL22 IL2RA IL2RB IL4R IL6 IL6ST IMMP2L ING1
INHA INHBA INPP4A INPP5D INPPL1 INS INSIG1 INSR INVS IP6K1 IRAK3 IRS1 IRS2 IRS4 IRX5 ITGA11 ITGB1 ITGB1BP1 ITPA ITPR1 ITPRID2 ITSN1 JAK1 JUN JUND
KALRN KAT14 KAT2A KAT6A KAT6B KCNA1 KCNA2 KCNA3 KCNAB2 KCNJ10 KCNJ11 KCNJ12 KCNJ16 KCNJ6 KCNK5 KCNMA1 KCNN2 KCNQ1 KCNQ1OT1 KCNQ2 KCNQ3 KDM2B KDM4D KDM5A KDM6A
KEAP1 KHDRBS1 KIF14 KIF26A KIF27 KIF3A KIRREL1 KISS1 KISS1R KIT KITLG KL KLB KLC1 KLF3 KLF6 KLF7 KMT2A KMT2E KMT5B KRT1 KRT10 KRT16 KRT25 KRT6B
KRT8 KY L1CAM LACTB2 LAMA2 LAMA3 LAMA4 LAMA5 LAMB2 LAMC1 LAMP2 LARGE1 LASP1 LATS1 LBR LDB3 LDHA LEF1 LEP LEPR LFNG LGI1 LGI4 LGMN LGR4
LHCGR LHX3 LHX8 LIF LIFR LIG1 LIG4 LIN28A LIN28B LIN7C LIPA LIPE LIPI LMF1 LMNA LMNB1 LMO7 LMX1A LOC102724788 LORICRIN LPAR1 LPIN1 LRIG1 LRIG2 LRP4
LRP5 LRP6 LRRC7 LRRK1 LRTOMT LSAMP LTB LTBP1 LTBP3 LTN1 LUM MACROD2 MAD2L2 MAF MAFG MAGEL2 MAGOH MAML1 MAN2B1 MAP1B MAP2 MAP2K2 MAP3K4 MAPK1 MAPK8
MAPK8IP2 MAPKAPK2 MAPKBP1 MAPT MARCHF9 MARCKS MARK2 MARK3 MASP1 MATN3 MBD5 MBOAT7 MC3R MC4R MCHR1 MCOLN1 MCOLN3 MCPH1 MCU MDFI MDM2 ME1 MECOM MECP2 MED1
MED22 MED30 MEFV MEG3 MESP2 MEST MEX3C MFSD2A MGAT2 MGP MIA3 MIB2 MIER1 MIGA2 MIR140 MIR205 MIR96 MITF MKKS MLLT3 MMP14 MMP2 MMP7 MMUT MNT
MOCS1 MPV17 MPZL3 MRO MSI2 MSTN MT-CO1 MTA2 MTERF2 MTF2 MTHFR MTM1 MTMR2 MTOR MTRR MUSK MYB MYBL1 MYC MYCN MYH1 MYH11 MYH4 MYL11 MYO10
MYO5A MYO6 MYO7A MYOF MYOZ1 MYSM1 NACA NACAD NAGLU NAGS NAV2 NBEA NBN NCAM1 NCOA2 NCOA3 NCOR1 NCOR2 NDC1 NDFIP1 NDRG1 NDUFS4 NDUFS6 NEB NECTIN1
NEDD4 NEGR1 NEK1 NEU1 NEURL2 NEUROD1 NEUROD2 NEUROD4 NEUROG2 NEUROG3 NFE2 NFE2L2 NFIA NFIC NFIL3 NFIX NFKB2 NFKBIA NFXL1 NGF NGFR NHERF4 NIPBL NKX2-3 NKX3-2
NLRC3 NLRP3 NLRX1 NME1 NMUR2 NOD2 NODAL NOS1 NOS3 NOTCH3 NOX3 NPAS3 NPC1 NPC2 NPEPPS NPHS2 NPPC NPR2 NPR3 NPTN NPY NPY2R NPY4R NPY6RP NQO1
NR1D1 NR1H4 NR2C2 NR2E1 NR2F2 NR3C2 NR5A1 NRAS NRCAM NRDC NRG1 NRG2 NRIP1 NRN1 NRP1 NRP2 NRXN2 NSDHL NSUN2 NTF3 NTRK1 NTRK2 NTRK3 NTS NUP133
NXN OAT OCA2 OPA3 ORAI1 OSTM1 OTC OTP OTUD7B OTX1 OTX2 OVOL1 OXR1 P2RX7 PA2G4 PAFAH1B1 PAH PANK2 PAPPA PAPPA2 PAPSS2 PARK7 PARL PARP1 PARVB
PATZ1 PAX1 PAX3 PAX4 PAX5 PAX6 PAX7 PAX9 PBX1 PC PCDH10 PCDH15 PCDH18 PCK1 PCLO PCMT1 PCNA PCSK1 PCSK1N PDE10A PDE4D PDE6B PDGFA PDGFRA PDGFRB
PDLIM7 PDPK1 PDSS2 PDX1 PDYN PEA15 PEDS1 PEG3 PEPD PER1 PER2 PEX1 PEX11B PEX13 PEX5 PEX7 PFDN1 PFN1 PGLYRP1 PGLYRP2 PGLYRP3 PGLYRP4 PHB1 PHC1 PHEX
PHF2 PHIP PHOSPHO1 PHOX2A PHYH PI4K2A PIAS1 PIAS2 PICALM PIK3C2A PIK3CA PIK3CG PIKFYVE PIN1 PINK1 PIP4K2B PITPNA PITX2 PITX3 PKD1 PKNOX1 PKP3 PLA2G1B PLA2G4A PLA2G6
PLAGL2 PLAU PLCB1 PLCB4 PLCD1 PLD4 PLEC PLG PLIN2 PLK2 PLP1 PLPPR4 PLVAP PLXNA2 PMCH PMM2 PMP22 PNPLA8 PNRC2 POFUT1 POLB POLDIP2 POLG POLR2A POMGNT1
POPDC2 POR POSTN POU1F1 POU2AF1 POU3F1 POU3F2 POU4F3 PPARD PPARG PPARGC1A PPARGC1B PPIB PPM1D PPP1R13B PPP1R13L PPP1R3B PPP1R9B PPP3CA PPP3CB PPP5C PRCP PRDM4 PRDX3 PREP
PREX1 PREX2 PRF1 PRKAB1 PRKACA PRKAR2B PRKCD PRKCE PRKCH PRKDC PRKG2 PRKN PRKRA PRLR PRMT3 PROKR2 PROP1 PRRX1 PRSS8 PRX PSAP PSEN1 PTF1A PTGES3 PTGS2
PTHLH PTK2 PTP4A2 PTP4A3 PTPN1 PTPN11 PTPN14 PTPN2 PTPN6 PTPN9 PTPRD PTPRS PTRH2 PTTG1 PUM1 PURA RAB27A RAB6B RAB8A RAD18 RAD50 RAF1 RAG2 RAI1 RAMP3
RANBP1 RANBP9 RAP1B RAPGEF3 RARB RARG RASD2 RASGRF1 RASSF2 RAX RB1 RBL1 RBM4 RC3H1 RC3H2 RCAN1 RCAN2 RCE1 RECQL4 RELA RELB RELN REN RERE RET
RETREG3 REV1 RGN RGS10 RGS4 RGS5 RGS7 RHBDF1 RHCG RHOB RHOBTB3 RIGI RIMS2 RIPK1 RIPPLY2 RLF RLN1 RLN3 RMI1 RND3 RNF213 RNF8 ROCK2 ROR2 RORA
RORB RORC RPL24 RPL27A RPL29 RPL38 RPS6KA3 RPS6KB1 RPS7 RRM2B RSPH1 RUNX1 RUNX1T1 RUNX2 RUNX3 RYK RYR1 RYR2 SACK1G SAFB SAMD4A SATB1 SBNO2 SCAP SCG5
SCGB1A1 SCN1A SCN2A SCN3A SCN4A SCN8A SCNN1B SCNN1G SCYL1 SEC61A1 SELE SELENOP SELP SEMA3A SEMA3F SEPTIN8 SERINC1 SERP1 SERPINE1 SERPINI2 SERTAD2 SETD5 SFRP1 SFRP2 SFTPC
SFTPD SGCG SGMS1 SGPL1 SGPP1 SH2B1 SH3GL2 SH3PXD2B SHANK2 SHANK3 SHARPIN SHH SHISA2 SHOX2 SIAH1 SIDT2 SIK3 SIRPA SIRT1 SIRT6 SIRT7 SIX1 SKIL SKOR2 SKP2
SLC10A2 SLC11A2 SLC12A1 SLC12A2 SLC12A5 SLC12A6 SLC12A7 SLC13A1 SLC13A5 SLC14A1 SLC14A2 SLC16A1 SLC17A5 SLC17A7 SLC18A2 SLC19A1 SLC19A3 SLC20A2 SLC24A4 SLC25A12 SLC25A21 SLC25A4 SLC26A3 SLC26A5 SLC27A4
SLC27A5 SLC29A1 SLC2A2 SLC2A8 SLC2A9 SLC30A4 SLC30A5 SLC30A7 SLC34A1 SLC35C1 SLC35D1 SLC37A4 SLC38A10 SLC39A14 SLC39A4 SLC3A1 SLC40A1 SLC45A2 SLC4A1 SLC4A10 SLC4A4 SLC5A1 SLC5A2 SLC5A3 SLC6A1
SLC6A19 SLC6A2 SLC6A3 SLC6A5 SLC6A6 SLC6A8 SLC6A9 SLC7A1 SLC7A10 SLC7A7 SLC9A1 SLIT3 SLITRK1 SLITRK6 SLX4 SMAD3 SMAD7 SMARCAD1 SMARCAL1 SMC3 SMN1 SMOC1 SMPD1 SMPD3 SMS
SNAI2 SNAP25 SNRPN SNX27 SNX5 SOCS1 SOCS3 SOCS6 SOCS7 SOD2 SOS1 SOX18 SOX2 SOX3 SOX6 SOX8 SP1 SP3 SP4 SP6 SPAG6 SPG7 SPI1 SPINK1 SPPL3
SPR SPRED1 SPRED2 SPRN SPRY2 SPRY4 SPTA1 SPTB SPTBN4 SRC SRSF4 SS18L1 SSTR5 ST14 STAR STARD13 STARD4 STAT1 STAT3 STAT5B STK36 STK40 STRA6 STRBP STUB1
STX11 STX1A STX1B SUCO SULF2 SUMF1 SURF1 SV2A SV2B SYNE1 SYNGAP1 SYPL2 SYT2 SYTL1 SYTL4 TACC3 TAL1 TAOK2 TARBP2 TASP1 TAX1BP1 TBC1D1 TBC1D4 TBX10 TBX15
TBX18 TBX3 TBX6 TBXT TCF3 TCF4 TCF7L2 TCIRG1 TENM4 TERC TERT TET1 TET2 TFAM TFAP2A TFAP2C TFR2 TG TGFA TGFB1 TGFB2 TGFBI TGIF1 TGM1 TH
THBS4 THOC1 THRA THRB TIMP1 TIMP3 TIPE2 TKT TLR2 TLR4 TMEFF2 TMEM119 TMEM68 TMIE TMPRSS6 TNF TNFAIP3 TNFRSF11A TNFRSF11B TNFSF11 TNIK TNIP1 TNKS2 TNNT3 TNS3
TOP2B TP53 TP53BP1 TP53BP2 TP73 TPD52L2 TPH2 TPMT TPO TPP2 TPST1 TRAF2 TRAF3 TRAF4 TRAF6 TRAFD1 TRAM2 TRAT1 TREX1 TRIB1 TRIB2 TRIP13 TRPC3 TRPS1 TRPV2
TRPV5 TSHR TSLP TSN TTC7A TTC8 TTLL1 TTLL4 TTN TUBA1A TUSC2 TUT4 TWIST1 TWIST2 TWSG1 TYRP1 UBA2 UBAP2L UBB UBE2A UBE3A UBE3B UBR1 UBR3 UCHL1
UCHL3 UCP1 UGT8 ULK4 UMOD UNC5C UNC79 USF2 USH1C USP1 USP14 USP24 UTF1 VAC14 VAMP1 VAX2 VCP VDR VEGFA VGF VIPR1 VIPR2 VLDLR VPS54 VTI1B
WASF1 WDR1 WDR37 WFS1 WHRN WNT2 WNT3 WNT3A WNT5A WWOX WWTR1 XDH XIRP1 XIRP2 XPA XPNPEP1 XRCC5 XRCC6 XYLT1 ZBTB20 ZC3HC1 ZCCHC14 ZDHHC13 ZDHHC17 ZEB1
ZFAND5 ZFHX3 ZFP36 ZFP36L2 ZFX ZIC1 ZIC4 ZIC5 ZMPSTE24 ZNF148 ZNF384 ZNF385A ZNF423
